Organism: Homo sapiens
Source: Harmonizome dataset GO Biological Process Annotations 2015
Set type: biological process

Genes (98):
SUPT16H, LEF1, CCNT1, PPIA, TOP2A, RAB7A, GTF2F1, SUPT5H, POLR2F, SNW1, NR5A2, TSG101, VPS4A, EP300, VAPB, POLR2G, PPID, RAD23A, TCEA1, TAF11, SP1, JUN, CD28, ELOB, ERCC2,
TRIM38, POLR2E, SSRP1, STAU1, POLR2A, GTF2H1, MVB12A, SMARCA4, PPIB, YTHDC2, CHMP2A, VAPA, POLR2I, APOE, CHMP2B, HACD3, POLR2C, VPS4B, GTF2F2, GTF2H4, SUPT4H1, MDFIC, TFAP4, TBC1D20, CHMP4B,
CDK9, CHMP4C, TMEM250, TARBP2, NCBP2, GTF2H3, CDK7, PKN2, MVB12B, POLR2K, TRIM11, NCBP1, ADAR, PPIE, NELFE, CTDP1, CCNH, MNAT1, IFIT1, SMARCB1, SRPK2, POLR2H, ERCC3, ADARB1, ELL,
VPS37B, CHD1, HPN, PFN1, DDB1, ELOA, CCL5, ELOC, NELFCD, POLR2L, DDX3X, POLR2B, PPIH, NELFA, PC, POLR2J, POLR2D, RSF1, SRPK1, TMPRSS2, TRIM21, ZNF639, NELFB

Gene set: positive regulation of viral process
Any process that activates or increases the frequency, rate or extent of a multi-organism process in which a virus is a participant. (Gene Ontology, GO_0048524)
Link: http://amigo.geneontology.org/amigo/term/GO:0048524
